Compound: NVS-PAK1-1
Species: Homo sapiens
Database: Probes & Drugs

Targets (8):
- DCTPP1 (dCTP pyrophosphatase 1): inhibitor; biochemical pActivity 5.65
- PAK2 (p21 (RAC1) activated kinase 2): biochemical pActivity 6.4; cellular pActivity 6.4
- NQO1 (NAD(P)H quinone dehydrogenase 1): inhibitor; biochemical pActivity 5.87
- CHRM1 (cholinergic receptor muscarinic 1): biochemical pActivity 4.89
- AKT3 (AKT serine/threonine kinase 3): inhibitor; biochemical pActivity 5.76
- HRH1 (histamine receptor H1): biochemical pActivity 4.89
- PAK1 (p21 (RAC1) activated kinase 1): inhibitor; biochemical pActivity 8.23; cellular pActivity 6.7
- PRKAG1 (protein kinase AMP-activated non-catalytic subunit gamma 1): inhibitor; biochemical pActivity 5.76
